Kinase: RPS6KA1 (ribosomal protein S6 kinase A1)
Organism: Homo sapiens
Source: PTMsigDB
Category: kinase substrate sites from in vitro kinase-to-phosphosite screens

Substrates and sites (117):
- ACACA (acetyl-CoA carboxylase alpha): S23
- ACIN1 (apoptotic chromatin condensation inducer 1): S240; S243
- ACLY (ATP citrate lyase): S656
- AHNAK (AHNAK nucleoprotein): S135
- AIFM1 (apoptosis inducing factor mitochondria associated 1): S112
- AIP (AHR interacting HSP90 co-chaperone): S43
- AKAP12 (A-kinase anchoring protein 12): S266
- APC (APC regulator of Wnt signaling pathway): S1760
- ARAP1 (ArfGAP with RhoGAP domain, ankyrin repeat and PH domain 1): S428
- ARFGAP3 (ARF GTPase activating protein 3): S323
- ARFGEF2 (ARF guanine nucleotide exchange factor 2): S277
- ARFIP2 (ARF interacting protein 2): S222
- ATF2 (activating transcription factor 2): S62
- ATP5F1A (ATP synthase F1 subunit alpha): S162
- BCL9 (BCL9 transcription coactivator): S102; S104
- BCL9L (BCL9 like): S118
- BOD1L1 (biorientation of chromosomes in cell division 1 like 1): S482
- C1QBP (complement C1q binding protein): S213
- C2CD5 (C2 calcium dependent domain containing 5): S305
- CASC3 (CASC3 exon junction complex subunit): S10
- CAST (calpastatin): S449
- CCDC6 (coiled-coil domain containing 6): S323
- CCT2 (chaperonin containing TCP1 subunit 2): S143
- CDC42EP4 (CDC42 effector protein 4): S239
- CDK1 (cyclin dependent kinase 1): S39
- CMPK1 (cytidine/uridine monophosphate kinase 1): S180
- CNOT12 (CCR4-NOT transcription complex subunit 12): S1620; S920
- COLGALT1 (collagen beta(1-O)galactosyltransferase 1): S607
- COPE (coat protein complex I subunit epsilon): S99
- DDX10 (DEAD-box helicase 10): S831
- DDX17 (DEAD-box helicase 17): S593; S492
- DENND1A (DENN domain containing 1A): S536
- DIDO1 (death inducer-obliterator 1): S1456
- EIF2A (eukaryotic translation initiation factor 2A): S501
- EIF5B (eukaryotic translation initiation factor 5B): S183
- ERBIN (erbb2 interacting protein): S1158
- FKBP15 (FKBP prolyl isomerase family member 15): S1152
- GAPVD1 (GTPase activating protein and VPS9 domains 1): S746
- GIT1 (GIT ArfGAP 1): S592
- GLRX3 (glutaredoxin 3): S117; S120
- GPS1 (G protein pathway suppressor 1): S470
- GTF3C1 (general transcription factor IIIC subunit 1): S1865
- HDGF (heparin binding growth factor): S107
- HDGFL2 (HDGF like 2): S396; S369
- HERC1 (HECT and RLD domain containing E3 ubiquitin protein ligase family member 1): S1514
- HEXIM2 (HEXIM P-TEFb complex subunit 2): S51
- HIRIP3 (HIRA interacting protein 3): S357
- HSPA9 (heat shock protein family A (Hsp70) member 9): S148
- INPPL1 (inositol polyphosphate phosphatase like 1): S1176
- IRF2BP2 (interferon regulatory factor 2 binding protein 2): S455; S457; S240
- KLC2 (kinesin light chain 2): S351
- KSR1 (kinase suppressor of ras 1): S269
- LDHB (lactate dehydrogenase B): S44
- LEO1 (LEO1 component of Paf1/RNA polymerase II complex): S294
- LRRFIP1 (LRR binding FLII interacting protein 1): S710; S712
- LSR (lipolysis stimulated lipoprotein receptor): S337
- MACF1 (microtubule actin crosslinking factor 1): S2362
- MCMBP (minichromosome maintenance complex binding protein): S193
- METTL1 (methyltransferase 1, tRNA methylguanosine): S27
- METTL13 (methyltransferase 13, eEF1A N-terminus and K55): S181
- MMUT (methylmalonyl-CoA mutase): S481
- MYBBP1A (MYB binding protein 1a): S1186
- NCAPD2 (non-SMC condensin I complex subunit D2): S1330
- NCK1 (NCK adaptor protein 1): S85
- NCOA7 (nuclear receptor coactivator 7): S105
- NDRG1 (N-myc downstream regulated 1): S251
- NELFE (negative elongation factor complex member E): S113
- NFKB2 (nuclear factor kappa B subunit 2): S161
- NHSL3 (NHS like 3): S161
- NME1 (NME/NM23 nucleoside diphosphate kinase 1): S120
- NOL8 (nucleolar protein 8): S228
- NUCLEOLIN (nucleolin multifunctional protein): S580
- OPTN (optineurin): S469
- OTUB1 (OTU deubiquitinase, ubiquitin aldehyde binding 1): S16
- PACS1 (phosphofurin acidic cluster sorting protein 1): S528
- PARD3 (par-3 family cell polarity regulator): S962
- PDAP1 (PDGFA associated protein 1): S57
- PDCD4 (programmed cell death 4): S76
- PDS5B (PDS5 cohesin associated factor B): S27
- PDXDC1 (pyridoxal dependent decarboxylase domain containing 1): S631
- PHGDH (phosphoglycerate dehydrogenase): S12
- PLEKHA5 (pleckstrin homology domain containing A5): S363
- POLD3 (DNA polymerase delta 3, accessory subunit): S409
- PRKAR2A (protein kinase cAMP-dependent type II regulatory subunit alpha): S58
- PRKD2 (protein kinase D2): S197; S198
- PRRC2A (proline rich coiled-coil 2A): S456
- PRRC2C (proline rich coiled-coil 2C): S1263
- PUM1 (pumilio RNA binding family member 1): S683
- Q58FF6: S34
- RAB3GAP1 (RAB3 GTPase activating protein catalytic subunit 1): S934
- RANBP2 (RAN binding protein 2): S2668
- RECQL4 (RecQ like helicase 4): S27
- RPS27A (ribosomal protein S27a): S57
- RPS6KA1 (ribosomal protein S6 kinase A1): S310; S288
- SF3A2 (splicing factor 3a subunit 2): S153
- SND1 (staphylococcal nuclease and tudor domain containing 1): S150
- SPEN (spen family transcriptional repressor): S1268
- SQSTM1 (sequestosome 1): S28
- SRSF10 (serine and arginine rich splicing factor 10): S133
- SRSF6 (serine and arginine rich splicing factor 6): S299
- TAF7 (TATA-box binding protein associated factor 7): S171
- TARS1 (threonyl-tRNA synthetase 1): S39
- TBC1D2 (TBC1 domain family member 2): S455
- TBC1D9B (TBC1 domain family member 9B): S1238
- TNS1 (tensin 1): S621
- TRIM28 (tripartite motif containing 28): S471
- TRIT1 (tRNA isopentenyltransferase 1): S127
- TSR3 (TSR3 ribosome maturation factor): S259
- TWF1 (twinfilin actin binding protein 1): S140
- UBXN7 (UBX domain protein 7): S280
- USP10 (ubiquitin specific peptidase 10): S611
- USP24 (ubiquitin specific peptidase 24): S88
- VGLL4 (vestigial like family member 4): S28
- WARS1 (tryptophanyl-tRNA synthetase 1): S351
- ZBTB11 (zinc finger and BTB domain containing 11): S511
- ZFC3H1 (zinc finger C3H1-type containing): S42
- ZRANB2 (zinc finger RANBP2-type containing 2): S305
